Set: PMC10350077-media-8.xlsx-PPM1D Tr LPS Vs Cont LPS-Gene Symbol IRF6
Species: Homo sapiens
Database: Enrichr library Rummagene transcription factors
Study: PMC10350077
Set type: gene sets mined from supplementary tables of open-access papers
Resource: https://rummagene.com/

Genes (1400):
AAK1, ABCC1, ABCC4, ABCF1, ABI1, ABI3, ABL1, ABL2, ABR, ABTB2, ACACA, ACAP2, ACIN1, ACLY, ACSS2, ACTB, ADAM19, ADAP2, ADD3, ADGRE1, ADRB2, AFDN, AFF4, AFTPH, AGPS,
AHCTF1, AHNAK, AIF1, AKAP11, AKAP13, AKAP8, AKAP8L, AKT1, ALDOA, ALG3, ALOX12, AMPD2, AMPD3, ANAPC1, ANAPC4, ANKHD1, ANKHD1-EIF4EBP3, ANKLE2, ANKRD17, ANKS1A, ANO6, ANP32A, ANP32B, ANP32CP, ANXA2,
ANXA2P2, AP3B1, AP3D1, APBB1IP, APC, APEH, API5, APOBR, APPL1, ARAF, ARAP1, ARAP3, ARFGEF2, ARFIP1, ARGLU1, ARHGAP1, ARHGAP12, ARHGAP17, ARHGAP21, ARHGAP22, ARHGAP25, ARHGAP27, ARHGAP30, ARHGAP31, ARHGAP35,
ARHGAP4, ARHGAP45, ARHGAP9, ARHGEF1, ARHGEF11, ARHGEF12, ARHGEF2, ARHGEF6, ARHGEF7, ARID1A, ARID3A, ARL6IP4, ARMC10, ARMCX3, ARNT, ARRB1, ASAP1, ASPSCR1, ATF2, ATF7IP, ATG16L1, ATG4B, ATG9A, ATL2, ATN1,
ATP2B1, ATP2B4, ATP5F1B, ATP6V0A2, ATP6V1G1, ATP7A, ATRX, ATXN2L, B4GALT1, BABAM1, BACH1, BAD, BAG6, BAIAP2, BASP1, BAZ1A, BAZ1B, BAZ2A, BCCIP, BCKDHA, BCKDK, BCL10, BCL3, BCLAF1, BCOR,
BICD2, BIN1, BIN2, BIRC6, BLNK, BLOC1S3, BMP2K, BNIP2, BNIP3L, BOD1L1, BPTF, BRAF, BRD3, BRD4, BSG, BUD13, BZW1, C2CD2L, C2CD5, C3AR1, C5AR1, CAAP1, CAD, CALHM6, CAMK1,
CAMK1D, CAMSAP1, CAMSAP2, CANX, CAP1, CAPG, CARD11, CARD9, CARHSP1, CARMIL1, CASC3, CBX1, CBX3, CBX5, CCAR2, CCDC12, CCDC25, CCDC43, CCDC6, CCDC86, CCDC88A, CCDC88B, CCDC97, CCM2, CCNK,
CCNL2, CCNT2, CCNY, CCNYL1, CCNYL2, CCNYL3, CCR1, CCR7, CD2AP, CD2BP2, CD300A, CD33, CD44, CD74, CDC42BPB, CDC42EP3, CDK11A, CDK11B, CDK12, CDK16, CDK17, CDK2, CDK7, CDKN1B, CDKN2AIP,
CDS2, CDYL, CEBPZ, CENPA, CEP135, CEP170, CEP43, CERT1, CFAP44, CFL1, CGN, CHAF1B, CHAMP1, CHCHD3, CHD1, CHD2, CHD4, CHD8, CHMP2B, CHMP3, CIAPIN1, CIC, CIRSR, CKAP5, CLASP1,
CLASP2, CLCN7, CLIC1, CLINT1, CLIP1, CLIP2, CLN3, CLN6, CLNS1A, CMKLR1, CMTR1, CNKSR3, CNOT12, CNOT2, COPA, COPB2, CPSF7, CREBBP, CRK, CRTC3, CSF1R, CSRP1, CSTF3, CTNNA1, CTNNB1,
CTNND1, CTPS1, CTPS2, CTR9, CUL4A, CWC22, CX3CR1, CXCR4, CYBA, CYBRD1, CYFIP1, DAB2, DAPK1, DBNL, DCAF5, DCAF8, DDB2, DDX21, DDX23, DDX24, DDX3X, DDX42, DDX46, DDX51, DDX54,
DDX55, DEK, DENND3, DENND4A, DENND4B, DENND4C, DHCR7, DHX16, DHX29, DIDO1, DKC1, DMD, DNAJB6, DNAJC17, DNAJC5, DNHD1, DNLZ, DNTTIP2, DOCK10, DOCK11, DOCK2, DOCK4, DOCK5, DOCK7, DOCK8,
DOK3, DOP1B, DPF2, DPYSL2, DSP, DTD1, DTNA, DTX3L, DVL3, DYNC1LI1, DYNC1LI2, DYRK1B, EAF1, EBAG9, EDC3, EDC4, EEF1B2, EEF1D, EEF2, EFHD2, EHBP1L1, EHD1, EIF2A, EIF2B5, EIF3B,
EIF3C, EIF3CL, EIF3G, EIF4B, EIF4ENIF1, EIF4G1, EIF4G2, EIF4G3, EIF5, EIF5B, ELF1, ELF4, ELL, ELMO1, EML3, EML4, EMSY, ENSA, EP300, EP400, EPB41, EPB41L2, EPB41L3, EPHA2, EPN1,
EPRS1, EPS15L1, EPS8, ERC1, ERCC5, ERF, ESYT1, ETV3, ETV6, EVI2B, EVL, EXOC1, EXOSC7, F11R, FAF1, FAM234B, FAM53B, FARP1, FASN, FBL, FCER1G, FCHO2, FERMT3, FFAR2, FGD3,
FGD5, FHOD1, FILIP1L, FIP1L1, FKBP15, FLII, FMNL1, FMNL2, FMNL3, FNBP1, FNBP1L, FNBP4, FNTA, FOSL2, FOXN3, FRMD4A, FRYL, FTH1, FUNDC1, FXR2, FYB1, FYTTD1, G3BP1, GAB2, GAB4,
GAK, GAPDH, GAPVD1, GATAD2B, GBF1, GFPT1, GGA1, GIGYF2, GIT1, GIT2, GLYR1, GMIP, GNAS, GOLM2, GORASP2, GPA33, GPALPP1, GPAT3, GPATCH8, GPBP1, GPHN, GPN1, GPR157, GPR183, GPR34,
GPR35, GPR84, GPRIN3, GPS1, GPSM3, GRAMD1A, GRAMD2B, GRAMD4, GRIPAP1, GSK3A, GTF2F1, GTF2F2, GTF2I, GTF3C2, GTF3C3, GTF3C4, GTPBP1, GYS1, H1-10, H1-4, H1-5, H3C13, H3C14, H3C15, HCAR2,
HCAR3, HCFC1, HCK, HCLS1, HDAC1, HDAC2, HDAC4, HDAC7, HDGF, HDGFL2, HECTD1, HELZ2, HERC1, HERC2, HEXIM2, HFE, HIRIP3, HIVEP1, HIVEP3, HMGA1, HMGA2, HMGB1, HMGCS1, HMGN1, HMGN3,
HNRNPA1, HNRNPA1L2, HNRNPA1L3, HNRNPA2B1, HNRNPA3, HNRNPC, HNRNPCL1, HNRNPCL2, HNRNPCL4, HNRNPD, HNRNPH1, HNRNPK, HNRNPU, HNRNPUL1, HNRNPUL2, HPS5, HSD17B4, HSF1, HSP90AA1, HSP90AA4P, HSP90AB1, HSP90AB3P, HSPB1, HSPBP1, HTT,
HUWE1, HVCN1, IFIT3, IGF2BP1, IGF2R, IKZF1, IL16, IL17RA, IL1A, IL1RAP, ILF3, INPP5D, INTS1, INTS10, IPO5, IQGAP1, IQGAP2, IRAG2, IRF2BP1, IRF2BP2, IRF2BPL, ISG20, ITGA5, ITGAV, ITGB2,
ITPR1, ITPRID2, ITSN1, ITSN2, IVNS1ABP, IWS1, JADE3, JPT1, JUNB, JUND, KCNAB2, KCTD12, KDM1A, KDM1B, KDM2B, KDM3B, KHDRBS1, KHSRP, KIAA0930, KIAA1143, KIAA1191, KIF1B, KIF1C, KIF21A, KIF2B,
KLC4, KRI1, KTN1, LAIR1, LAIR2, LAMA5, LAMTOR1, LARP1, LARP4, LARP4B, LARP7, LASP1, LAT2, LBR, LCP1, LCP2, LEMD3, LEO1, LIG1, LILRA1, LILRA2, LILRA3, LILRA4, LILRA6, LILRB1,
LILRB2, LILRB5, LIMD2, LIMK1, LIN28B, LMNA, LMNB2, LMO7, LPAR1, LPAR5, LPXN, LRCH1, LRMDA, LRRFIP1, LRRFIP2, LRRK2, LRWD1, LSM14A, LSP1, LSR, LST1, LTB4R, LUZP1, LYAR, LYN,
LYSMD2, MACF1, MACROH2A1, MADD, MAP1S, MAP2K4, MAP3K1, MAP3K11, MAP3K2, MAP3K7, MAP4, MAP4K4, MAP7D1, MAPK1, MAPK3, MAPRE1, MARCKS, MARCKSL1, MARF1, MARK2, MARK3, MAST2, MATR3, MAVS, MB21D2,
MBD1, MBD2, MBP, MCF2L, MCM2, MCM3, MCMBP, MCOLN1, MCRIP1, MDC1, MECP2, MED1, MED24, MEF2A, MEF2C, MEFV, MEPCE, MESD, MFAP1, MGMT, MIA3, MICAL1, MICALL1, MIDEAS, MINDY1,
MINK1, MIOS, MKI67, MKNK1, MLLT1, MNDA, MOB1B, MON1A, MON2, MORC2, MPHOSPH8, MPP1, MRE11, MRPS16, MRTFA, MSL2, MSN, MTA2, MTDH, MTMR10, MTMR3, MTOR, MVD, MVP, MYBBP1A,
MYCBP2, MYH9, MYL9, MYO18A, MYO1F, MYO5A, MYO9B, MYOF, MYSM1, N4BP1, N4BP2, NAA25, NACA, NADK, NAGK, NAP1L4, NASP, NAV1, NBAS, NBEAL2, NCAPG, NCBP1, NCF2, NCF4, NCK1,
NCK2, NCOA6, NCOR1, NCOR2, NDRG1, NDRG2, NDRG3, NEDD4L, NEK9, NELFA, NELFB, NELFE, NEMF, NF1, NFAM1, NFATC2, NFATC2IP, NFKBIE, NHERF1, NHSL3, NIBAN1, NIBAN2, NIPBL, NISCH, NME1,
NMT1, NOC2L, NOLC1, NONO, NOP56, NOP58, NPM1, NRBP1, NRDC, NSD3, NSFL1C, NSRP1, NSUN2, NUCB1, NUCKS1, NUCLEOLIN, NUFIP2, NUMA1, NUP153, NUP188, NUP50, NUP88, NUP98, OGFR, OGFRL1,
OPTN, OSBP, OSBPL11, OSBPL3, OSTF1, OSTM1, OTUD4, OXR1, OXSR1, PABIR1, PACS1, PACSIN2, PAG1, PAGR1, PAK1, PAK2, PAK4, PALD1, PALLD, PALM2AKAP2, PANK2, PARN, PARP12, PARP4, PARP9,
PATL1, PAXX, PBDC1, PBRM1, PCBP1, PCF11, PCIF1, PCK2, PCM1, PCNP, PCYT1A, PDAP1, PDCD4, PDCD5, PDHA1, PDIA6, PDLIM2, PDLIM4, PDPK1, PDPK2P, PDS5A, PDS5B, PDXDC1, PDXDC2P, PEA15,
PEAK1, PELP1, PEX1, PFKFB2, PFKFB3, PGAM1, PGAM4, PGK1, PGM1, PGM2, PGM2L1, PGM3, PGRMC1, PGRMC2, PHACTR4, PHF2, PHF6, PHF8, PHKA2, PHRF1, PI4K2A, PI4KA, PI4KB, PIEZO1, PIGR,
PIK3AP1, PIK3R5, PIK3R6, PIKFYVE, PILRB, PKD2, PKM, PKN1, PKN2, PLA2G4A, PLCB2, PLCB3, PLCL2, PLEC, PLEK, PLEKHA2, PLEKHG3, PLEKHO2, PLXDC2, PLXNC1, PML, PNISR, PNKP, PNN, POGZ,
POLD3, POLR1F, POLR2M, POP1, PPAN, PPAN-P2RY11, PPFIBP2, PPHLN1, PPIG, PPIL4, PPIP5K2, PPP1R10, PPP1R12A, PPP1R18, PPP1R2, PPP1R2B, PPP1R2P1, PPP1R7, PPP1R9B, PPP4R3A, PRAG1, PRAM1, PRCC, PREX1, PRKAA1,
PRKAB1, PRKACA, PRKAR1A, PRKAR2A, PRKAR2B, PRKCA, PRKCD, PRKD2, PRKRA, PRP4K, PRPF31, PRPF38B, PRPF6, PRPSAP1, PRPSAP2, PRRC2A, PRRC2C, PSD4, PSEN1, PSIP1, PSMA3, PSMD2, PSME3, PTAFR, PTBP1,
PTDSS1, PTK2B, PTPN12, PTPN23, PTPN6, PTPN7, PTPRC, PTPRJ, PUM1, PUM2, PURB, PUS1, PVR, PWP1, PXK, PXN, PYGO2, PYHIN1, RAB11FIP1, RAB11FIP5, RAB12, RAB14, RAB3GAP1, RAB7A, RABEP1,
RABGEF1, RAD23A, RAD23B, RAD9A, RAF1, RALBP1, RALGAPA1, RALGAPA2, RALY, RANBP2, RANBP3, RAP2A, RAPGEF1, RAPGEF2, RAPGEF6, RAPH1, RASA3, RASAL2, RASAL3, RASSF2, RB1, RBBP6, RBM12B, RBM14, RBM14-RBM4,
RBM15, RBM17, RBM25, RBM33, RBM34, RBM39, RBM6, RBM7, RBMX, RBMX2, RCC1, RCC2, RCOR1, RCSD1, REEP4, RELL1, REPS1, RER1, RETREG2, RETREG3, RFFL, RFTN1, RGS10, RGS12, RGS14,
RGS19, RHBDF2, RIC1, RIC8A, RIN1, RIPK2, RIPK3, RIPOR1, RIPOR2, RMDN3, RNF103-CHMP3, RNF113A, RNF139, RNF14, RNF20, RNF213, RNF31, RNPS1, ROCK1, RPAP3, RPL14, RPL23A, RPLP0, RPLP0P6, RPLP2,
RPRD1B, RPRD2, RPS3, RPS6, RPS6KA1, RPS6KA3, RPS6KA4, RPS6KC1, RPTOR, RRAD, RRAGC, RRBP1, RREB1, RRP1B, RSF1, RSL1D1, RSPH3, RSRC1, RSRC2, RTF1, RTN1, RTN4, RUBCN, RUNX3, S100A9,
SAC3D1, SAFB, SAMD1, SAMD4B, SAMHD1, SAMSN1, SAP30BP, SASH1, SASH3, SCAF1, SCAF11, SCAF8, SCAMP2, SCAMP3, SCFD1, SCRIB, SDE2, SEC16A, SEC22B, SEC31A, SEC62, SELPLG, SENP3, SEPTIN2, SEPTIN6,
SEPTIN9, SERBP1, SERF2, SERINC1, SERPINA1, SET, SETD1A, SETSIP, SETX, SF1, SF3A1, SF3B2, SFSWAP, SFT2D1, SGPP1, SGTA, SH2B2, SH2D3C, SH3BP1, SH3BP2, SH3BP5L, SH3KBP1, SH3PXD2A, SHTN1, SIDT2,
SIGLEC10, SIGLEC11, SIGLEC14, SIGLEC16, SIGLEC5, SIGLEC6, SIN3A, SIPA1, SIPA1L1, SIPA1L3, SIRPA, SIRT2, SKAP2, SKIC2, SLA, SLAIN2, SLC12A6, SLC16A1, SLC16A3, SLC1A4, SLC20A2, SLC23A2, SLC29A1, SLC2A6, SLC35H1,
SLC39A7, SLC43A2, SLC4A2, SLC4A7, SLC8A1, SLC9A1, SLCO2B1, SLCO4C1, SLIRP, SLK, SLTM, SMAP2, SMARCA2, SMARCA4, SMARCA5, SMARCAD1, SMARCC1, SMARCC2, SMC3, SMC4, SMCR8, SMN1, SMN2, SNAP23, SNIP1,
SNN, SNRNP200, SNRNP70, SNTB1, SNW1, SNX1, SNX17, SNX2, SNX29, SNX29P2, SNX5, SON, SORBS3, SORT1, SOWAHD, SP1, SP100, SP110, SPACDR, SPAG9, SPECC1, SPEN, SPG11, SPG21, SPN,
SPP1, SPRED2, SPTBN1, SQSTM1, SRC, SRF, SRFBP1, SRGAP2, SRP72, SRPK2, SRRM1, SRRM2, SRSF1, SRSF11, SRSF2, SRSF3, SRSF4, SRSF5, SRSF6, SRSF7, SSB, SSBP1, SSH1, SSR1, SSR3,
SSRP1, STARD10, STARD3NL, STAT1, STAT5A, STIM1, STIM2, STK10, STK11IP, STK3, STK4, STMN1, STRIP1, STRN, STRN4, STUB1, STX11, STX12, STX4, STX7, SUB1, SUDS3, SUFU, SUGP1, SUN2,
SUPT5H, SUZ12, SVIL, SYNRG, SZRD1, TAB2, TACC1, TACC3, TAGAP, TAGLN2, TANC2, TAOK1, TAOK3, TARBP2, TBC1D1, TBC1D10A, TBC1D10B, TBC1D15, TBC1D22A, TBC1D25, TBC1D2B, TBC1D4, TBC1D5, TBC1D8, TBC1D9B,
TCEA1, TCEAL5, TCOF1, TERF2, TERF2IP, TFE3, TFEB, TFIP11, TFPT, TGOLN2, THEMIS2, THRAP3, THUMPD1, TIAM1, TJAP1, TJP1, TJP2, TKT, TLE3, TLE4, TLN1, TMC8, TMCC1, TMCC2, TMEM163,
TMEM184B, TMEM230, TMEM245, TMEM51, TMPO, TMX1, TNFAIP3, TNS3, TOM1, TOM1L1, TOMM20, TOMM34, TOMM70, TOP2A, TOP2B, TOR1AIP1, TP53BP1, TP53I11, TPD52, TPD52L2, TPI1, TPMT, TPR, TRA2A, TRAF1,
TRAFD1, TRAM1, TRAPPC10, TRAPPC12, TRAPPC14, TRERF1, TRIM28, TRIM33, TRIM36, TRIP10, TRIP12, TRPM2, TRPT1, TRRAP, TSC2, TTC7A, TTLL12, TUBA1A, TUBB4B, TWF2, TXLNA, TYROBP, U2AF1, U2AF2, U2SURP,
UBA1, UBA2, UBAP2L, UBE2J1, UBE2O, UBE4B, UBL7, UBR4, UBR5, UBXN7, UCHL3, UFD1, UFL1, UNC13D, UNC5B, UNC93B1, USO1, USP10, USP14, USP15, USP20, USP24, USP39, USP7, USP8,
USP9X, UTP18, VAMP3, VAMP4, VAPA, VASH1, VASP, VCPIP1, VDAC1, VIM, VIPAS39, VIRMA, VPS4B, VPS50, VSIR, WAC, WAPL, WARS1, WASHC2A, WASHC2C, WDFY3, WDFY4, WDR20, WDR3, WDR37,
WDR43, WDR44, WDR55, WIPF1, WIZ, WNK1, WRAP53, WTAP, XPC, XPO4, XRN2, YAF2, YBX1, YTHDC1, YTHDC2, YY1, ZBTB17, ZBTB7A, ZC3H13, ZC3H14, ZC3H18, ZC3H4, ZC3HAV1, ZC3HC1, ZCCHC8,
ZDHHC18, ZDHHC5, ZFC3H1, ZFP36, ZFP36L1, ZFP91, ZFR, ZFYVE19, ZFYVE26, ZMYM3, ZMYM4, ZMYND8, ZNF106, ZNF148, ZNF22, ZNF276, ZNF316, ZNF592, ZNF609, ZNF687, ZNHIT3, ZNRF2, ZRANB2, ZYX, ZZEF1
